Relations of Homo sapiens CCDC137 in curated interaction databases, through Pathway Commons

CCDC137 interacts with ABT1 (BioGRID) [PMID 33961781]; ADARB1 (BioGRID) [PMID 33961781]; ARGLU1 (IntAct) [PMID 30698747]; ARHGEF19 (IntAct/BioGRID) [PMID 32203420]; ATP5MF (IntAct/BioGRID) [PMID 16169070]; BRIX1 (BioGRID) [PMID 33961781]; BUD13 (BioGRID) [PMID 33961781]; C8orf33 (BioGRID) [PMID 33961781]; CCNF (BioGRID) [PMID 33729478]; CEBPZ (BioGRID) [PMID 33961781]; CENPN (BioGRID) [PMID 33961781]; CHD3 (BioGRID) [PMID 28977666]; CNBP (IntAct/BioGRID) [PMID 28514442]; DDRGK1 (BioGRID) [PMID 32807901]; DDX21 (BioGRID) [PMID 33961781]; DDX27 (BioGRID) [PMID 33961781]; DDX31 (BioGRID) [PMID 33961781]; DDX56 (BioGRID) [PMID 33961781]; DGCR8 (IntAct/BioGRID) [PMID 28514442, 33961781]; DHX8 (BioGRID) [PMID 33961781]; DOT1L (BioGRID) [PMID 35850772]; EBNA1BP2 (BioGRID) [PMID 33961781]; EFTUD2 (BioGRID) [PMID 28515276]; ENG (IntAct/BioGRID) [PMID 31540324]; EPHB4 (IntAct/BioGRID) [PMID 35384245].
CCDC137 interacts with ESR1 (IntAct/BioGRID) [PMID 31527615]; FBXW7 (BioGRID) [PMID 33658012]; FGFBP1 (BioGRID) [PMID 33961781]; FLT1 (IntAct/BioGRID) [PMID 35384245]; FOXA1 (BioGRID) [PMID 27926873]; FTSJ3 (BioGRID) [PMID 33961781]; FYTTD1 (BioGRID) [PMID 33961781]; FZR1 (BioGRID) [PMID 33306668]; GPATCH4 (IntAct/BioGRID) [PMID 28514442, 33961781]; GRSF1 (BioGRID) [PMID 33961781]; H1-1 (BioGRID) [PMID 33961781]; H1-4 (BioGRID) [PMID 33961781]; H1-6 (IntAct/BioGRID) [PMID 28514442, 33961781]; H1-7 (BioGRID) [PMID 33961781]; H2AC11 (BioGRID) [PMID 33961781]; H2AC13 (BioGRID) [PMID 33961781]; H2AC15 (BioGRID) [PMID 33961781]; H2AC16 (BioGRID) [PMID 33961781]; H2AC17 (BioGRID) [PMID 33961781]; HABP4 (BioGRID) [PMID 28695742]; HMGN4 (BioGRID) [PMID 33961781]; HNRNPU (IntAct/BioGRID) [PMID 26496610]; HP1BP3 (BioGRID) [PMID 33961781]; IFI16 (BioGRID) [PMID 25693804]; KRR1 (BioGRID) [PMID 33961781].
CCDC137 interacts with LIN28A (BioGRID) [PMID 33961781]; LYAR (BioGRID) [PMID 33961781]; MAGEB2 (BioGRID) [PMID 33961781]; MAP4K4 (BioGRID) [PMID 32640226]; MEN1 (BioGRID) [PMID 35850772]; MKI67 (IntAct/BioGRID) [PMID 26949251]; MNDA (IntAct/BioGRID) [PMID 25665578]; MPP3 (IntAct/BioGRID) [PMID 16169070]; MRPL18 (BioGRID) [PMID 33961781]; MRPL30 (BioGRID) [PMID 33961781]; MYBBP1A (BioGRID) [PMID 33961781]; MYC (BioGRID) [PMID 35013218]; MYCN (BioGRID) [PMID 35013218]; NAT10 (BioGRID) [PMID 33961781]; NEIL1 (BioGRID) [PMID 33961781]; NIFK (BioGRID) [PMID 33961781]; NLE1 (BioGRID) [PMID 37689310]; NOC2L (BioGRID) [PMID 33961781]; NOC3L (BioGRID) [PMID 33961781]; NOL12 (IntAct/BioGRID) [PMID 26186194, 28514442, 33961781]; NOL8 (BioGRID) [PMID 33961781]; NOP2 (BioGRID) [PMID 33961781]; NOP53 (IntAct/BioGRID) [PMID 28514442, 33961781]; NOP56 (IntAct/BioGRID) [PMID 26496610]; NPM1 (IntAct/BioGRID) [PMID 26186194, 28514442, 33961781, 35271311].
CCDC137 interacts with NPM3 (BioGRID) [PMID 33961781]; NSA2 (BioGRID) [PMID 33961781]; NSD2 (BioGRID) [PMID 33961781]; NVL (BioGRID) [PMID 33961781]; OASL (IntAct/BioGRID) [PMID 30833792]; PDCD11 (BioGRID) [PMID 33961781]; PLEKHA4 (BioGRID) [PMID 31091453]; PRC1 (BioGRID) [PMID 31586073]; PRKN (BioGRID) [PMID 35256949]; PRKRA (BioGRID) [PMID 33961781]; PRP4K (BioGRID) [PMID 33961781]; PTMA (BioGRID) [PMID 35271311]; PUM3 (BioGRID) [PMID 33961781]; PURG (BioGRID) [PMID 33961781]; RANBP9 (BioGRID) [PMID 35833506]; RARA (BioGRID) [PMID 26186194, 28514442, 33961781, 35271311]; RBM28 (BioGRID) [PMID 33961781]; RBM34 (IntAct/BioGRID) [PMID 28514442, 33961781]; RBM4B (BioGRID) [PMID 33961781]; RC3H2 (BioGRID) [PMID 30209976]; RCCD1 (BioGRID) [PMID 35831314]; RECQL4 (BioGRID) [PMID 29229926]; REXO4 (BioGRID) [PMID 33961781]; RNF151 (BioGRID) [PMID 33961781]; RPF1 (BioGRID) [PMID 33961781].
CCDC137 interacts with RPF2 (BioGRID) [PMID 33961781]; RPL10 (BioGRID) [PMID 33961781]; RPL10A (BioGRID) [PMID 33961781]; RPL11 (BioGRID) [PMID 33961781]; RPL13 (BioGRID) [PMID 33961781]; RPL13A (BioGRID) [PMID 33961781]; RPL14 (IntAct/BioGRID) [PMID 26186194, 28514442, 33961781]; RPL17 (BioGRID) [PMID 33961781]; RPL18A (BioGRID) [PMID 33961781]; RPL19 (BioGRID) [PMID 33961781]; RPL23A (BioGRID) [PMID 33961781]; RPL26 (BioGRID) [PMID 33961781]; RPL26L1 (BioGRID) [PMID 33961781]; RPL3 (BioGRID) [PMID 33961781]; RPL30 (IntAct/BioGRID) [PMID 28514442, 33961781]; RPL31 (BioGRID) [PMID 33961781, 34079125]; RPL32 (BioGRID) [PMID 33961781]; RPL35 (BioGRID) [PMID 33961781]; RPL36 (BioGRID) [PMID 33961781]; RPL36AL (BioGRID) [PMID 33961781]; RPL37A (IntAct/BioGRID) [PMID 28514442, 33961781]; RPL4 (BioGRID) [PMID 33961781]; RPL5 (BioGRID) [PMID 33961781, 35271311]; RPL7A (BioGRID) [PMID 33961781]; RPL7L1 (BioGRID) [PMID 33961781].
CCDC137 interacts with RPL8 (IntAct/BioGRID) [PMID 26186194, 28514442, 33961781]; RPLP0 (BioGRID) [PMID 33961781]; RPS10 (BioGRID) [PMID 33961781]; RPS11 (BioGRID) [PMID 35271311]; RPS14 (IntAct/BioGRID) [PMID 28514442, 33961781]; RPS16 (BioGRID) [PMID 33961781]; RPS19 (BioGRID) [PMID 33961781]; RPS2 (BioGRID) [PMID 33961781]; RPS24 (BioGRID) [PMID 34079125]; RPS6 (IntAct/BioGRID) [PMID 29568061, 33961781, 34079125]; RPS8 (BioGRID) [PMID 33961781]; RPS9 (BioGRID) [PMID 33961781]; RPSA (BioGRID) [PMID 33961781]; RPSA2 (BioGRID) [PMID 33961781]; RRP1B (BioGRID) [PMID 33961781]; RRP8 (IntAct/BioGRID) [PMID 28514442, 33961781]; RRS1 (BioGRID) [PMID 33961781]; RSBN1 (BioGRID) [PMID 33961781]; RSBN1L (BioGRID) [PMID 33961781]; RSL1D1 (BioGRID) [PMID 33961781]; SDAD1 (BioGRID) [PMID 33961781]; SERBP1 (BioGRID) [PMID 28695742]; SET (BioGRID) [PMID 33961781]; SLITRK2 (BioGRID) [PMID 33961781]; SNRNP70 (IntAct/BioGRID) [PMID 28514442, 29802200].
CCDC137 interacts with SPTY2D1 (BioGRID) [PMID 33961781]; SRP14 (BioGRID) [PMID 33961781]; SRP68 (BioGRID) [PMID 33961781]; SRPK2 (IntAct/BioGRID) [PMID 32707033, 33961781]; SRPK3 (IntAct/BioGRID) [PMID 23602568, 32707033]; SRSF1 (BioGRID) [PMID 33961781]; SRSF5 (BioGRID) [PMID 33961781]; SRSF6 (BioGRID) [PMID 33961781]; STAU1 (BioGRID) [PMID 33961781]; SURF6 (BioGRID) [PMID 33961781]; SYNCRIP (IntAct/BioGRID) [PMID 28514442]; TAF1A (BioGRID) [PMID 33961781]; TAF1C (BioGRID) [PMID 33961781]; TAF1D (BioGRID) [PMID 33961781]; TERF2 (IntAct/BioGRID) [PMID 21044950]; THAP3 (BioGRID) [PMID 33961781]; TSPYL2 (BioGRID) [PMID 33961781]; TTF1 (BioGRID) [PMID 33961781]; TUT7 (BioGRID) [PMID 33961781]; WDR46 (BioGRID) [PMID 28514442, 33961781]; WWP2 (BioGRID) [PMID 31048545]; YBX2 (BioGRID) [PMID 33961781]; YTHDC2 (BioGRID) [PMID 33961781]; ZBTB47 (BioGRID) [PMID 33961781]; ZC3H10 (BioGRID) [PMID 33961781].
CCDC137 interacts with ZC3H18 (BioGRID) [PMID 29298432]; ZC3H3 (BioGRID) [PMID 33961781]; ZC3HAV1 (BioGRID) [PMID 33961781]; ZCCHC7 (BioGRID) [PMID 33961781]; ZNF184 (BioGRID) [PMID 33961781]; ZNF2 (IntAct/BioGRID) [PMID 28514442]; ZNF22 (BioGRID) [PMID 33961781]; ZNF24 (BioGRID) [PMID 33961781]; ZNF317 (BioGRID) [PMID 33961781]; ZNF330 (BioGRID) [PMID 34079125]; ZNF346 (BioGRID) [PMID 33961781]; ZNF354A (BioGRID) [PMID 33961781]; ZNF467 (BioGRID) [PMID 33961781]; ZNF483 (BioGRID) [PMID 33961781]; ZNF512 (BioGRID) [PMID 33961781]; ZNF624 (BioGRID) [PMID 33961781]; ZNF668 (BioGRID) [PMID 33961781]; ZNF768 (BioGRID) [PMID 33961781]; ZNF770 (BioGRID) [PMID 33961781]; ZNF845 (BioGRID) [PMID 33961781]; ZNF92 (BioGRID) [PMID 33961781]; ZRANB1 (BioGRID) [PMID 33853758, 35944360]; ZSCAN12 (BioGRID) [PMID 33961781].